Organism: Candida albicans SC5314
Source: Gene Ontology annotations
Aspect: molecular function
Evidence codes: IMP mutant phenotype

Genes annotated directly (1):
- FAD2 (Fad2p): enables, IMP PMID:16622072

GO term: acyl-lipid Delta(12)-acetylenase activity
Catalysis of the reaction: (9Z,12Z)-octadecadienoyl-containing glycerolipid + 2 Fe(II)-[cytochrome b5] + 2 H+ + O2 = a (9Z)-octadec-9-en-12-ynoyl-containing glycerolipid + 2 Fe(III)-[cytochrome b5] + 2 H2O.
Identifier: GO:0016720
Synonyms: D12-fatty acid dehydrogenase activity; Delta12 fatty acid acetylenase; linoleate delta-12-fatty acid acetylenase (desaturase) activity
Parent terms: is a oxidoreductase activity, acting on paired donors, with oxidation of a pair of donors resulting in the reduction of molecular oxygen to two molecules of water
